Organism: Gallus gallus
Source: Gene Ontology annotations
Aspect: cellular component
Evidence codes: IBA biological aspect of ancestor; IEA electronic annotation

Genes annotated directly (1):
- C19orf70 (chromosome 19 open reading frame 70): is active in, IBA | located in, IEA

GO term: mitochondrial crista junction
A tubular structure of relatively uniform size that connects a mitochondrial crista to the mitochondrial inner boundary membrane.
Identifier: GO:0044284
Synonyms: crista junction; cristae junction
Parent terms: is a organelle membrane contact site; part of mitochondrial inner membrane
